Organism: Arabidopsis thaliana
Source: miEAA, miRBase Seed family mature

microRNAs (5):
ath-miR172e-3p ath-miR172a ath-miR172b-3p ath-miR172d-3p ath-miR172c

microRNA set: GAAUCUU
